GO term: positive regulation of cellular component biogenesis
Species: Xenopus laevis
Database: Gene Ontology annotations
Description: Any process that activates or increases the frequency, rate or extent of cellular component biogenesis, a process that results in the biosynthesis of constituent macromolecules, assembly, and arrangement of constituent parts of a cellular component.
Identifier: GO:0044089
Parent terms: is a regulation of cellular component biogenesis; is a positive regulation of cellular process
Regulates: positively regulates cellular component biogenesis
Child terms with annotated genes: positive regulation of protein-containing complex assembly (9); positive regulation of heterochromatin formation (1); positive regulation of actin filament bundle assembly (6); positive regulation of ribosome biogenesis (1); positive regulation of plasma membrane bounded cell projection assembly (9); positive regulation of cell junction assembly (2); positive regulation of organelle assembly (8); positive regulation of exosomal secretion (1)
Aspect: biological process
Evidence codes: IEA electronic annotation

Genes annotated directly (2):
- evl.L (Enah/Vasp-like L homeolog): acts upstream of or within, IEA
- evl.S (Enah/Vasp-like S homeolog): acts upstream of or within, IEA

Further genes annotated to more specific terms (35):
- nck2.L (NCK adaptor protein 2 L homeolog)
- cep120.L (centrosomal protein 120kDa L homeolog)
- zmynd10.L (zinc finger MYND-type containing 10 L homeolog)
- ndel1.L (nudE neurodevelopment protein 1 like 1 L homeolog)
- fbl.L (fibrillarin L homeolog)
- wipi1.S (WD repeat domain, phosphoinositide interacting 1 S homeolog)
- atp13a2.L (ATPase cation transporting 13A2 L homeolog)
- ephb1.S (EPH receptor B1 S homeolog)
- wdr45.S (WD repeat domain 45 S homeolog)
- def8.S (differentially expressed in FDCP 8 homolog S homeolog)
- rabl3.S (RAB, member of RAS oncogene family-like 3 S homeolog)
- limch1.L (LIM and calponin homology domains 1 L homeolog)
- srpx2.L (sushi-repeat containing protein X-linked 2 L homeolog)
- lpar1.L (lysophosphatidic acid receptor 1 L homeolog)
- lats2.S (large tumor suppressor kinase 2 S homeolog)
- def8.L (differentially expressed in FDCP 8 homolog L homeolog)
- fmr1.L (fragile X messenger ribonucleoprotein 1 L homeolog)
- mapk8.L (mitogen-activated protein kinase 8 L homeolog)
- nck1.L (NCK adaptor protein 1 L homeolog)
- pan3.L (poly(A) specific ribonuclease subunit PAN3 L homeolog)
- nck1.S (NCK adaptor protein 1 S homeolog)
- pan3.S (poly(A) specific ribonuclease subunit PAN3 S homeolog)
- lats2.L (large tumor suppressor kinase 2 L homeolog)
- nck2.S (NCK adaptor protein 2 S homeolog)
- plk4.L (polo like kinase 4 L homeolog)
- arhgef10.L (Rho guanine nucleotide exchange factor 10 L homeolog)
- lpar1.S (lysophosphatidic acid receptor 1 S homeolog)
- drg1.L (developmentally regulated GTP binding protein 1 L homeolog)
- anln.L (anillin, actin binding protein L homeolog)
- arhgef10.S (Rho guanine nucleotide exchange factor 10 S homeolog)
- arhgef10l.L (Rho guanine nucleotide exchange factor 10 like L homeolog)
- brcc3.L (BRCA1/BRCA2-containing complex subunit 3 L homeolog)
- ndel1.S (nudE neurodevelopment protein 1 like 1 S homeolog)
- fmr1.S (fragile X messenger ribonucleoprotein 1 S homeolog)
- tpr.S (translocated promoter region, nuclear basket protein S homeolog)
